Organism: Saccharomyces cerevisiae
Source: YeastEnrichr library InterPro Domains 2019
Set type: genes whose proteins contain a domain or belong to a family

Genes (13):
YAP3, HAC1, YAP7, GCN4, SKO1, YAP6, YAP5, MET28, ACA1, CIN5, CST6, CAD1, YAP1

Gene list: Basic-leucine zipper domain
